P05918 p38 MAPK pathway
Homo sapiens, miEAA, miRWalk Pathways mature

microRNAs (6):
- hsa-miR-124-3p
- hsa-miR-148a-3p
- hsa-miR-186-5p
- hsa-miR-26b-5p
- hsa-miR-92a-3p
- hsa-miR-93-5p
